decreased histone H3-K9 trimethylation at centromere during vegetative growth
Schizosaccharomyces pombe, PomBase single-locus phenotype annotations

A cellular process phenotype observed in the vegetative growth phase of the life cycle in which the trimethylation of lysine at position 9 of histone H3 in centromeric regions occurs to a lower extent than normal.

Identifier: FYPO:0000883
Synonyms: decreased centromeric histone H3-K9 trimethylation during vegetative growth; decreased histone H3 K9 trimethylation at centromere during vegetative growth; decreased histone H3K9 trimethylation at centromere during vegetative growth; decreased histone H3K9me3 at centromere during vegetative growth; decreased histone lysine H3 K9 trimethylation at centromere during vegetative growth; reduced histone H3-K9 trimethylation at centromere during vegetative growth
Parent terms: is a abnormal histone H3-K9 trimethylation at centromere during vegetative growth; is a decreased histone H3-K9 trimethylation during vegetative growth
Child terms with annotated genes: decreased histone H3-K9 trimethylation at centromere inner repeat during vegetative growth (3); decreased histone H3-K9 trimethylation at centromere outer repeat during vegetative growth (12); decreased histone H3-K9 trimethylation at centromere central core during vegetative growth (2)

Genes whose perturbation gives this phenotype (10):
- ago1 (argonaute): ago1delta (deletion, Chromatin immunoprecipitation experiment) PMID:31883795
- amo1 (nuclear rim protein Amo1): amo1delta (deletion, Chromatin immunoprecipitation experiment) PMID:31883795
- clr3 (class 2 histone deacetylase Clr3): clr3delta (deletion, Chromatin immunoprecipitation experiment) PMID:41786738
- clr4 (histone lysine H3-K9 methyltransferase (Suv39) Clr4): clr4-I418P (amino_acid_mutation, Not assayed or wild type, Chromatin immunoprecipitation experiment) PMID:28682306; clr4-W31G (amino_acid_mutation, Not assayed or wild type, Chromatin immunoprecipitation experiment) PMID:41786738; clr4-GS253 (amino_acid_mutation, Not assayed or wild type, Chromatin immunoprecipitation experiment) PMID:34524082; 2 more
- hht1 (histone H3 h3.1): hht1-K14R (amino_acid_mutation, Not assayed or wild type, Chromatin immunoprecipitation experiment) PMID:41786738
- hht3 (histone H3 h3.3): hht3-K9R (amino_acid_mutation, Not assayed or wild type, Chromatin immunoprecipitation experiment) PMID:41786738
- pob3 (histone H2A-H2B chaperone, FACT complex subunit Pob3): pob3delta (deletion, Chromatin immunoprecipitation experiment) PMID:31883795
- rhp6 (ubiquitin-conjugating enzyme E2 2): rhp6+ (wild_type, Overexpression, reporter gene assay) PMID:17363370
- rix1 (ribosome biogenesis protein Rix1): rix1-E414K (amino_acid_mutation, Not assayed or wild type, Chromatin immunoprecipitation experiment) PMID:31883795
- snf5 (SWI/SNF complex subunit Snf5): snf5-CDx2 (fusion_or_chimera, Not assayed or wild type, Chromatin immunoprecipitation experiment) PMID:39096900

Further genes annotated to more specific terms (11):
dpb3, hrp3, ers1, abo1, epe1, msc1, mcm2, mlo3, dpb4, dcr1, mrc1
